# pheromone activity

Organism: Rattus norvegicus
Source: Gene Ontology annotations
Aspect: molecular function
Evidence codes: IEA electronic annotation

The activity of binding to and activating specific cell surface receptors, thereby inducing behavioral, developmental, or physiological response(s) from a responding organism or cell. The substance may be released or retained on the cell surface. Pheromones may serve as a specific attractant, social communicator, or sexual stimulant.

Genes annotated directly (3):
- LOC108351994 (exocrine gland-secreted peptide 1-like): enables, IEA
- ENSRNOG00000066520: enables, IEA
- ENSRNOG00000068915: enables, IEA

Identifier: GO:0005186
Parent terms: is a receptor ligand activity
